positive regulation of neuron apoptotic process
Xenopus laevis, Gene Ontology annotations

Any process that activates or increases the frequency, rate or extent of cell death of neurons by apoptotic process.

Identifier: GO:0043525
Synonyms: positive regulation of programmed cell death, neurons; up regulation of neuron apoptosis; up-regulation of neuron apoptosis; upregulation of neuron apoptosis
Parent terms: is a positive regulation of apoptotic process; is a regulation of neuron apoptotic process
Regulates: positively regulates neuron apoptotic process
Child terms with annotated genes: positive regulation of oxidative stress-induced neuron intrinsic apoptotic signaling pathway (2)
Aspect: biological process
Evidence codes: ISS sequence or structural similarity

Genes annotated directly: acts upstream of or within, ISS (4):
cdk5.L, foxo3.L, rilpl1.L, tfap2b.L

Further genes annotated to more specific terms (2):
fbxw7.S, fbxw7.L
